Huntington disease
Homo sapiens, Enrichr library Rare Diseases GeneRIF Gene Lists

Set type: genes associated with a disease
Resource: https://www.ncbi.nlm.nih.gov/gene/about-generif

Genes (143):
ACE, ADIPOQ, ADORA2A, AKT1, ANGPT2, APEX1, APOC3, APOE, APP, AR, ARFIP2, ATF6, ATG7, ATM, ATN1, ATR, ATXN1, ATXN3, BDNF, BECN1, BRCA1, C9orf72, CALB2, CASP3, CASP6,
CDK5, CFH, CNR1, CNTF, CREB1, DISC1, DMPK, DNAJB6, DNM1L, DRD2, EGFR, ERCC6, ESR1, ESR2, FEN1, FGFR2, FOXO1, FOXO3, FOXP1, GAPDH, GDNF, GHRL, GPX1, GRIK2, GRIN2A,
GRIN2B, GRM1, GSK3B, GSTP1, HAP1, HDAC1, HDAC4, HIP1, HLA-DRB1, HMOX1, HTT, HYPK, IFT57, IGF1, IKBKB, IL6, ITPR1, JPH3, KCNS3, LIG4, LIPC, LTA, MAOA, MAOB, MAP2,
MAP2K6, MAPT, MC1R, MDM2, MIR146A, MIR214, MLH1, MSH3, MTHFR, MTOR, NGFR, NKX2-1, NOS3, NTRK2, OGG1, OPTN, PARK7, PDE10A, PFN1, PI3, PLCB4, PMS2, PPARGC1A, PRKN, PRNP,
PRPF40A, PSEN1, PSME3, PTGS2, PTPN5, RAD51, RASD2, RCOR1, REST, RGS2, ROCK1, SERPINA1, SETD2, SNCA, SOD1, SOD2, SP1, SQSTM1, STAT3, STH, TAC1, TBP, TCERG1, TGFB1, TGM1,
TGM2, TLR4, TLR6, TP53, UBE3A, UBQLN1, UBQLN2, UCHL1, ULK1, VDR, VRK2, WAS, XPC, XRCC1, XRCC2, XRCC3, ZDHHC13, ZDHHC17
